Organism: Xenopus laevis
Source: Alliance of Genome Resources disease annotations
Evidence codes: IEA electronic annotation

Associated genes (2):
- agps.L (alkylglycerone phosphate synthase L homeolog): implicated via orthology, IEA based on AGPS (Hsa)
- agps.S (alkylglycerone phosphate synthase S homeolog): implicated via orthology, IEA based on AGPS (Hsa)

Further genes annotated to more specific terms (5):
gnpat.S far1.S gnpat.L pex5.S far1.L

Disease: rhizomelic chondrodysplasia punctata
A chondrodysplasia punctata that is characterized by disproportionately short stature primarily affecting the proximal parts of the extremities, a typical facial appearance including a broad nasal bridge, epicanthus, high-arched palate, dysplastic external ears, and micrognathia, congenital contractures, characteristic ocular involvement, dwarfism, and severe mental retardation with spasticity.
Identifier: DOID:2580
Synonyms: chondrodysplasia punctata, rhizomelic form; rhizomelic chondrodysplasia punctatas
Parent terms: is a autosomal recessive disease; is a chondrodysplasia punctata; is a peroxisomal disease
Child terms with annotated genes: rhizomelic chondrodysplasia punctate type 4 (2); rhizomelic chondrodysplasia punctata type 2 (2); rhizomelic chondrodysplasia punctata type 3 (2); rhizomelic chondrodysplasia punctata type 5 (1)
